# ethylene metabolic process (GO:0009692)

Organism: Homo sapiens
Source: miEAA, GO Annotations indirect mature

microRNAs (25):
hsa-miR-1231, hsa-miR-155-5p, hsa-miR-200b-3p, hsa-miR-200c-3p, hsa-miR-296-3p, hsa-miR-3120-5p, hsa-miR-3191-5p, hsa-miR-3664-5p, hsa-miR-374c-5p, hsa-miR-4288, hsa-miR-429, hsa-miR-4294, hsa-miR-452-5p, hsa-miR-4676-3p, hsa-miR-4677-3p, hsa-miR-4679, hsa-miR-4680-5p, hsa-miR-4768-5p, hsa-miR-632, hsa-miR-655-3p, hsa-miR-6809-3p, hsa-miR-6833-3p, hsa-miR-6888-3p, hsa-miR-8084, hsa-miR-892c-3p
